Organism: Homo sapiens
Source: Harmonizome dataset DISEASES Text-mining Gene-Disease Association Evidence Scores
Set type: disease
Association: gene-disease associations from automated text-mining of biomedical literature
Measurement: association by text-mining

Genes (7):
LARGE2, PIGY, MB, PIK3C2A, ALPG, ALPP, ALPL

Set: interstitial myocarditis
